Organism: Homo sapiens
Source: Human Phenotype Ontology gene annotations

Genes with this phenotype in their diseases (2):
- RSPRY1 (ring finger and SPRY domain containing 1): Progressive spondyloepimetaphyseal dysplasia-short stature-short fourth metatarsals-intellectual disability syndrome (ORPHA:457395, occasional)
- CDC73 (cell division cycle 73): hyperparathyroidism 2 with jaw tumors (OMIM:145001)

Phenotype: Ossifying fibroma of the jaw
A benign central bone tumor of the jaw composed of fibrous connective tissue within which bone is formed.
Identifier: HP:0030427
Parent terms: is a Ossifying fibroma; is a Neoplasm of the oral cavity
